Organism: Saccharomyces cerevisiae S288C
Source: Saccharomyces Genome Database phenotype annotations

Genes whose perturbation gives this phenotype (146):
- ARO8 (bifunctional 2-aminoadipate transaminase/aromatic-amino-acid:2-oxoglutarate transaminase): null, systematic mutation set PMID:27693354
- VPS17 (retromer subunit VPS17): null, systematic mutation set PMID:27693354
- SYF2 (Syf2p): null, systematic mutation set PMID:27693354
- SAC7 (GTPase-activating protein SAC7): null, systematic mutation set PMID:27693354
- YKL096C-B (uncharacterized protein): null, systematic mutation set PMID:27693354
- YPT7 (Rab family GTPase YPT7): null, systematic mutation set PMID:27693354
- TOP1 (DNA topoisomerase 1): null, systematic mutation set PMID:27693354
- YDR203W: null, systematic mutation set PMID:27693354
- YGR151C: null, systematic mutation set PMID:27693354
- YOL050C: null, systematic mutation set PMID:27693354
- THI3 (branched-chain-2-oxoacid decarboxylase THI3): null, systematic mutation set PMID:27693354
- FYV1 (Dubious open reading frame; unlikely to encode a functional protein, based on available experimental and comparative sequence data; not conserved in closely related Saccharomyces species; mutation decreases survival upon exposure to K1 killer toxin): null, systematic mutation set PMID:27693354
- ARF1 (Arf family GTPase ARF1): null, systematic mutation set PMID:27693354
- RTF1 (RNA polymerase-associated protein): null, systematic mutation set PMID:27693354
- SNF7 (ESCRT-III subunit protein SNF7): null, systematic mutation set PMID:27693354
- TPO3 (spermine transporter): null, systematic mutation set PMID:27693354
- YOR053W: null, systematic mutation set PMID:27693354
- SRB2 (Srb2p): null, systematic mutation set PMID:27693354
- LST4 (Lst4p): null, systematic mutation set PMID:27693354
- NGL1 (RNA exonuclease): null, systematic mutation set PMID:27693354
- COX17 (copper metallochaperone COX17): null, systematic mutation set PMID:27693354
- MCH5 (riboflavin transporter): null, systematic mutation set PMID:27693354
- ARD1 (peptide alpha-N-acetyltransferase complex A subunit ARD1): null, systematic mutation set PMID:27693354
- LST7 (Lst7p): null, systematic mutation set PMID:27693354
- SEH1 (Seh1p): null, systematic mutation set PMID:27693354
- PRC1 (carboxypeptidase C PRC1): null, systematic mutation set PMID:27693354
- HTL1 (Htl1p): null, systematic mutation set PMID:27693354
- THP3 (Thp3p): null, systematic mutation set PMID:27693354
- BUD21 (Bud21p): null, systematic mutation set PMID:27693354
- YDJ1 (type I HSP40 co-chaperone YDJ1): null, systematic mutation set PMID:27693354
- VPS9 (guanine nucleotide exchange factor VPS9): null, systematic mutation set PMID:27693354
- LEE1 (Lee1p): null, systematic mutation set PMID:27693354
- VAC8 (protein anchor VAC8): null, systematic mutation set PMID:27693354
- PBI1 (Pbi1p): null, systematic mutation set PMID:27693354
- MDM36 (Mdm36p): null, systematic mutation set PMID:27693354
- VPS52 (Vps52p): null, systematic mutation set PMID:27693354
- OPT2 (Opt2p): null, systematic mutation set PMID:27693354
- RSR1 (Ras family GTPase RSR1): null, systematic mutation set PMID:27693354
- ALG8 (dolichyl-P-Glc:Glc1Man(9)GlcNAc(2)-PP-dolichol alpha-1,3-glucosyltransferase): null, systematic mutation set PMID:27693354
- VAM7 (Vam7p): null, systematic mutation set PMID:27693354
- RPS11A (40S ribosomal protein uS17 RPS11A): null, systematic mutation set PMID:27693354
- KTR4 (putative mannosyltransferase): null, systematic mutation set PMID:27693354
- VPH1 (H(+)-transporting V0 sector ATPase subunit a): null, systematic mutation set PMID:27693354
- MAP1 (methionine aminopeptidase MAP1): null, systematic mutation set PMID:27693354
- RAD52 (recombinase RAD52): null, systematic mutation set PMID:27693354
- ELO2 (fatty acid elongase ELO2): null, systematic mutation set PMID:27693354
- VIK1 (Vik1p): null, systematic mutation set PMID:27693354
- RAD59 (Rad59p): null, systematic mutation set PMID:27693354
- NUP133 (Nup133p): null, systematic mutation set PMID:27693354
- UCC1 (Ucc1p): null, systematic mutation set PMID:27693354
- TLG2 (t-SNARE syntaxin TLG2): null, systematic mutation set PMID:27693354
- NRG1 (transcriptional regulator NRG1): null, systematic mutation set PMID:27693354
- DIA2 (DNA-binding SCF ubiquitin ligase subunit DIA2): null, systematic mutation set PMID:27693354
- NUP188 (Nup188p): null, systematic mutation set PMID:27693354
- SIR4 (chromatin-silencing protein SIR4): null, systematic mutation set PMID:27693354
- YPL229W (uncharacterized protein): null, systematic mutation set PMID:27693354
- PIN3 (Pin3p): null, systematic mutation set PMID:27693354
- AVT1 (Avt1p): null, systematic mutation set PMID:27693354
- AIM39 (Aim39p): null, systematic mutation set PMID:27693354
- VPS3 (CORVET complex subunit VPS3): null, systematic mutation set PMID:27693354
- RPS6A (40S ribosomal protein eS6 RPS6A): null, systematic mutation set PMID:27693354
- GIM5 (Gim5p): null, systematic mutation set PMID:27693354
- VPS41 (Vps41p): null, systematic mutation set PMID:27693354
- SNF6 (Snf6p): null, systematic mutation set PMID:27693354
- NPR1 (serine/threonine protein kinase NPR1): null, systematic mutation set PMID:27693354
- YDL012C (uncharacterized protein): null, systematic mutation set PMID:27693354
- SLM4 (Slm4p): null, systematic mutation set PMID:27693354
- EAF7 (Eaf7p): null, systematic mutation set PMID:27693354
- CCR4 (CCR4-NOT core exoribonuclease subunit CCR4): null, systematic mutation set PMID:27693354
- ELM1 (serine/threonine protein kinase ELM1): null, systematic mutation set PMID:27693354
- YNL235C: null, systematic mutation set PMID:27693354
- TEF4 (translation elongation factor EF1B gamma): null, systematic mutation set PMID:27693354
- VPS51 (Vps51p): null, systematic mutation set PMID:27693354
- LSM1 (Lsm1p): null, systematic mutation set PMID:27693354
- RIC1 (Ric1p): null, systematic mutation set PMID:27693354
- POP2 (CCR4-NOT core DEDD family RNase subunit POP2): null, systematic mutation set PMID:27693354
- ANY1 (Any1p): null, systematic mutation set PMID:27693354
- REF2 (RNA-processing protein REF2): null, systematic mutation set PMID:27693354
- CLC1 (clathrin light chain CLC1): null, systematic mutation set PMID:27693354
- SNX4 (Snx4p): null, systematic mutation set PMID:27693354
- VPS53 (Vps53p): null, systematic mutation set PMID:27693354
- NBP2 (adaptor protein NBP2): null, systematic mutation set PMID:27693354
- VPS8 (CORVET complex membrane-binding subunit VPS8): null, systematic mutation set PMID:27693354
- RCY1 (Rcy1p): null, systematic mutation set PMID:27693354
- YML094C-A: null, systematic mutation set PMID:27693354
- KIN4 (putative serine/threonine protein kinase KIN4): null, systematic mutation set PMID:27693354
- VPS20 (ESCRT-III subunit protein VPS20): null, systematic mutation set PMID:27693354
- SRB8 (Srb8p): null, systematic mutation set PMID:27693354
- PEP8 (retromer subunit PEP8): null, systematic mutation set PMID:27693354
- VPS61 (Dubious open reading frame; unlikely to encode a functional protein, based on available experimental and comparative sequence data; not conserved in closely related Saccharomyces species; 4% of ORF overlaps the verified gene RGP1; deletion causes a vacuolar protein sorting defect): null, systematic mutation set PMID:27693354
- FIG4 (phosphatidylinositol-3,5-bisphosphate 5-phosphatase): null, systematic mutation set PMID:27693354
- TPS1 (alpha,alpha-trehalose-phosphate synthase (UDP-forming) TPS1): null, systematic mutation set PMID:27693354
- RGT1 (Rgt1p): null, systematic mutation set PMID:27693354
- YNL338W: null, systematic mutation set PMID:27693354
- ERG3 (C-5 sterol desaturase): null, systematic mutation set PMID:27693354
- IMG1 (mitochondrial 54S ribosomal protein bL19m IMG1): null, systematic mutation set PMID:27693354
- EST1 (Est1p): null, systematic mutation set PMID:27693354
- GAL11 (Gal11p): null, systematic mutation set PMID:27693354
- ARL1 (Arf family GTPase ARL1): null, systematic mutation set PMID:27693354
- MEH1 (Meh1p): null, systematic mutation set PMID:27693354
- ADK1 (adenylate kinase ADK1): null, systematic mutation set PMID:27693354
- YGR064W: null, systematic mutation set PMID:27693354
- GCR2 (Gcr2p): null, systematic mutation set PMID:27693354
- YKE2 (tubulin-binding prefolding complex subunit YKE2): null, systematic mutation set PMID:27693354
- CMR1 (Cmr1p): null, systematic mutation set PMID:27693354
- YOL037C: null, systematic mutation set PMID:27693354
- YMR031W-A: null, systematic mutation set PMID:27693354
- RPS23B (40S ribosomal protein uS12 RPS23B): null, systematic mutation set PMID:27693354
- DEG1 (pseudouridine synthase DEG1): null, systematic mutation set PMID:27693354
- IWR1 (Iwr1p): null, systematic mutation set PMID:27693354
- RBS1 (Rbs1p): null, systematic mutation set PMID:27693354
- VPS5 (sorting nexin 1): null, systematic mutation set PMID:27693354
- GLN3 (nitrogen-responsive transcriptional regulator GLN3): null, systematic mutation set PMID:27693354
- MRK1 (putative serine/threonine protein kinase MRK1): null, systematic mutation set PMID:27693354
- RAV1 (Rav1p): null, systematic mutation set PMID:27693354
- URN1 (Urn1p): null, systematic mutation set PMID:27693354
- ALD6 (aldehyde dehydrogenase (NADP(+)) ALD6): null, systematic mutation set PMID:27693354
- VAM3 (SNAP receptor VAM3): null, systematic mutation set PMID:27693354
- CDC50 (aminophospholipid translocase regulatory protein CDC50): null, systematic mutation set PMID:27693354
- SAP155 (Sap155p): null, systematic mutation set PMID:27693354
- REG1 (protein phosphatase regulator REG1): null, systematic mutation set PMID:27693354
- GTR1 (Rag GTPase GTR1): null, systematic mutation set PMID:27693354
- COG6 (Golgi transport complex subunit COG6): null, systematic mutation set PMID:27693354
- VID22 (Vid22p): null, systematic mutation set PMID:27693354
- BOR1 (Bor1p): null, systematic mutation set PMID:27693354
- CCZ1 (Ccz1p): null, systematic mutation set PMID:27693354
- VPS35 (retromer subunit VPS35): null, systematic mutation set PMID:27693354
- HUL4 (putative E3 ubiquitin-protein ligase HUL4): null, systematic mutation set PMID:27693354
- GDH1 (glutamate dehydrogenase (NADP(+)) GDH1): null, systematic mutation set PMID:27693354
- GUP1 (O-acyltransferase): null, systematic mutation set PMID:27693354
- AIT1 (Ait1p): null, systematic mutation set PMID:27693354
- SWD1 (COMPASS subunit protein SWD1): null, systematic mutation set PMID:27693354
- THI22 (putative phosphomethylpyrimidine kinase): null, systematic mutation set PMID:27693354
- PDX3 (pyridoxamine-phosphate oxidase PDX3): null, systematic mutation set PMID:27693354
- FYV4 (mitochondrial 37S ribosomal protein mS41 FYV4): null, systematic mutation set PMID:27693354
- PEP12 (SNAP receptor PEP12): null, systematic mutation set PMID:27693354
- GYP1 (GTPase-activating protein GYP1): null, systematic mutation set PMID:27693354
- NUP120 (Nup120p): null, systematic mutation set PMID:27693354
- IRS4 (Irs4p): null, systematic mutation set PMID:27693354
- PKR1 (Pkr1p): null, systematic mutation set PMID:27693354
- DBF2 (serine/threonine-protein kinase DBF2): null, systematic mutation set PMID:27693354
- SOH1 (mediator complex subunit SOH1): null, systematic mutation set PMID:27693354
- PMR1 (Ca(2+)/Mn(2+)-transporting P-type ATPase PMR1): null, systematic mutation set PMID:27693354
- AVT6 (aspartate/glutamate transporter): null, classical genetics, nitrogen starvation, increased vacuolar content PMID:20118605
- VPS63 (Vps63p): null, systematic mutation set PMID:27693354
- MON1 (guanine nucleotide exchange factor MON1): null, systematic mutation set PMID:27693354

Phenotype: chemical compound accumulation: increased (glutamate(1-))
Parent terms: is a chemical compound accumulation: increased
